respiratory tube development
Mus musculus, Gene Ontology annotations

The process whose specific outcome is the progression of the respiratory tube over time, from its formation to the mature structure. The respiratory tube is assumed to mean any tube in the respiratory tract.

Identifier: GO:0030323
Parent terms: is a tube development; is a animal organ development
Child terms with annotated genes: lung development (249); bronchus development (11); bronchiole development (4)
Aspect: biological process
Evidence codes: IEA electronic annotation; IMP mutant phenotype; ISO sequence orthology

Genes annotated directly (6):
- Foxf1 (forkhead box F1): involved in, IEA; ISO
- Shh (sonic hedgehog signaling molecule): acts upstream of or within, IMP PMID:9731532
- Pcsk5 (proprotein convertase subtilisin/kexin type 5): involved in, IMP PMID:18519639
- Grhl2 (grainyhead like transcription factor 2): acts upstream of or within, IMP PMID:21377456
- Traf4 (TNF receptor associated factor 4): acts upstream of or within, IMP PMID:10934170
- Nkx2-9 (NK2 homeobox 9): acts upstream of or within, IMP (results in development of bronchus epithelium) PMID:17079460

Further genes annotated to more specific terms (246):
Abca12, Abca3, Ace, Acvr2b, Ada, Adamts2, Adamtsl2, Agr2, Aimp2, Aldh1a2, Anxa2, Ap3b1, Asah1, Ascl1, Asxl1, Atp7a, Atxn1, Atxn1l, Bag6, Bloc1s6, Bmp2, Bmp4, Bmpr1a, Bmpr2, Ccbe1,
Ccdc39, Ccdc40, Ccn2, Cebpa, Celsr1, Cfc1, Cftr, Chi3l1, Cic, Clcn2, Cldn18, Cmtm6, Col3a1, Col6a1, Creb1, Crh, Ctnnb1, Ctsh, Ctsz, Cux1, Cyp1a2, Dag1, Dhcr7, Dicer1, Dlg5,
Dnaaf1, Dnaaf3, Dppa2, Dppa4, Dspp, Edn2, Elk1, Ep300, Epas1, Errfi1, Esrp1, Esrp2, Eva1a, Ext1, Fbn1, Fbxw7, Fgf1, Fgf10, Fgf18, Fgf2, Fgf7, Fgf8, Fgf9, Fgfr1, Fgfr2,
Fgfr3, Fgfr4, Flt4, Flvcr2, Fndc3b, Fosl2, Foxa1, Foxa2, Foxj1, Foxp1, Foxp2, Foxp4, Gata4, Gata6, Gh, Gli1, Gli2, Gli3, Gpc3, Heg1, Hes1, Hhex, Hhip, Hikeshi, Hipk2,
Hmga1, Hmga2, Hmgb1, Hmgcs2, Hopx, Hoxa5, Hps1, Hs6st1, Hsd11b1, Id1, Ift25, Ift88, Igf1, Igfbp5, Itga3, Itgb6, Jmjd6, Kdr, Klf2, Kras, Lama1, Lama5, Lif, Lipa, Lox,
Loxl3, Lta4h, Ltbp3, Man1a2, Man2a1, Map2k1, Map2k2, Mapk1, Mapk3, Mapk8ip3, Mgp, Mir17, Mir18, Mir19a, Mir19b-1, Mir20a, Mir302a, Mir302b, Mir302c, Mir302d, Mir367, Mir92-1, Mme, Mmp12, Mmp14,
Mosmo, Muc19, Mycn, Myocd, Ncor2, Nfib, Nkiras1, Nkiras2, Nkx2-1, Nodal, Nog, Nos3, Notch1, Nphp3, Odad4, Pdgfa, Pdgfra, Pdgfrb, Pdpn, Pgr, Phex, Phf14, Pitx2, Pkd1, Pkdcc,
Plod3, Ppp1ca, Ppp3r1, Prox1, Psen2, Ptges3, Pthlh, Ptk7, Rab3a, Rbbp9, Rbp4, Rbpj, Rc3h2, Rcn3, Rdh10, Rpl13a, Rspo2, Rxfp1, Sav1, Sec24b, Selenon, Sftpd, Sim2, Slc23a1, Slc7a11,
Smad2, Smpd3, Sox11, Sox2, Sox9, Sp1, Sp3, Sparc, Spdef, Spry1, Spry2, Srebf1, Srf, Stk40, Stra6, Tab1, Tbx2, Tbx4, Tbx5, Tcf21, Tgfb1, Tgfb3, Tgfbr2, Thra, Thrb,
Timeless, Tmem38b, Tmem67, Tmtc3, Tnc, Tnrc6c, Tns3, Tshz3, Tulp3, Vangl2, Vegfa, Wfdc2, Wnt11, Wnt5a, Wnt7b, Wwp1, Yap1, Ywhaz, Zfp157, Zfpm2, Zic3
